Gene set: Hepatitis, Autoimmune_Hepatic Tissue_GSE867
Species: Homo sapiens
Database: Harmonizome dataset GEO Signatures of Differentially Expressed Genes for Diseases
Study: GSE867
Link: http://www.ncbi.nlm.nih.gov/geo/query/acc.cgi?acc=GSE867
Set type: disease perturbation
Association: gene-disease associations by differential expression of gene following disease perturbation
Measurement: gene expression by microarray

Increased expression (300):
NDUFC1, DTNB, ARMC1, GOLGA4, EXOC8, NDUFA11, DHRSX, DVL1, SGPP1, EPRS1, DYNLL1, NAGLU, CLTB, PRPF6, PIGF, HNRNPM, CPSF3, PAIP2, SKIC8, EIF3C, DNAJB9, RBKS, COQ5, PSMD4, EIF3A,
MED14, CHCHD7, NTAN1, OAT, DCAF13, ELOA, MCM7, ZNF692, MOCS2, VPS26A, EIF5, H1-2, FGB, KIF1C, VKORC1, ATRAID, ACHE, ELL2, F10, RNF149, SAMM50, NUP62, PDHB, API5, SGF29,
MATR3, MRPL58, ERP44, LDB1, MRPL24, CD320, NAA30, CDK5, TP53, SLC3A1, FNDC3A, CHMP2A, UTP4, NCOR2, DDA1, PSMD6, RBBP9, AZIN1, TTC27, RAD50, SRP68, SETD6, JCHAIN, COPS5, PCID2,
PHPT1, SNRPD2, B3GALT6, CEL, FOXP2, GDI2, CHAF1B, SNU13, MOGS, TRAM1, GPX1, SRA1, RPL10A, MRPS14, KLKB1, FAM91A1, ELAC2, GALR3, TPI1, IBTK, EMC2, SNIP1, GART, MRPL12, ITIH1,
LRPPRC, TIMM23, DHX40, DNAJA3, NDUFB11, NMT1, USP8, ZNF639, DPAGT1, MRPL3, CTSG, ERG28, SARNP, STAM, RPUSD4, DRC4, BTRC, NTRK3, NT5DC3, DUSP12, CTSH, CCT7, EIF3D, SSTR5, NOP16,
PTGES2, PSME3, TIAL1, CTDSP2, WSB2, TRIR, AP2M1, FGGY, PDCD7, IRF2BP1, MC5R, IGF2R, USF2, DDX21, DTYMK, MRPS24, MED27, DAPK2, P2RX1, PTAFR, CA5A, NDUFB9, FEN1, OLA1, NOG,
FOXRED1, SLC16A6, RTRAF, USP6NL, HSP90B1, SERINC1, IMPDH2, BAP1, SOX10, ART1, NSMCE1, TSPAN9, MORF4L1, GTF3C2, PSMA5, CYC1, HES5, CD164, ETFDH, NUCKS1, RPL3, CDK9, MGAT1, HTRA1, ANG,
NDUFB8, NPM1, ANAPC4, ANPEP, PPM1A, NF2, CAMK2N2, ZNRF4, RPL37A, ZNF106, TOM1, PSMA4, TOR1B, COQ3, PHOSPHO2, MCAM, CENPA, GNAI3, DCTN3, ANKRD11, RIPK1, NXT1, TERF2, GFM1, ERO1A,
RAB4A, RGS7, CLDN5, EMG1, CHCHD5, ST6GALNAC3, RPL13, NUS1, SART1, CAPNS1, NFIL3, SENP3, NME6, MYPOP, PPP2R1B, E2F8, COPS6, ATP6V1C1, ST6GALNAC2, EXOSC4, MMP3, ZFHX3, PAM16, MLH1, MOV10,
WDR13, RCVRN, PIGX, SF3A3, CDC50A, FBXO9, LARP1, DDB1, PRADC1, ADRM1, ZSWIM7, MXI1, TADA1, ETF1, PSMC1, SERPINF2, NUDT16L1, SLC25A28, POLR2H, PSMD7, GBF1, EXOC7, TM2D2, UBA2, HTRA2,
MRPS17, BCAS2, RACK1, B4GALNT2, SURF1, FBL, CYP3A7, CCT6A, MRPL51, FLNA, DLG1, SIN3A, PNKP, ACSF3, LACTB2, HINT1, CCT5, DDX50, ATP5F1C, COPA, PSMG1, HAGH, MRPS2, GRAMD2B, EIF1B,
NR1D2, ZC3HC1, DRG1, HDAC6, NSMCE3, B4GALT3, FGF14, DNAJC10, TUBG1, PIK3CA, DPP3, SSR4, RPL7A, HSF2, TCF3, DPPA5, DDX56, RAE1, NKX1-2, PI4KA, SUGT1, PFDN5, ETFB, EGF, GALNT1

Decreased expression (300):
GNAI2, RGL2, AP1M1, IRF8, GDPD3, HFE, ETHE1, SURF4, BANP, WDR7, ARPP19, PLCD1, GLTP, PHOSPHO1, INVS, NQO1, SLC66A2, TAGLN2, LRRC8A, UGP2, TUBA8, MDFIC, TGFB1I1, ANKZF1, FTH1,
B2M, COL1A2, LSM3, SOD1, DOLPP1, SLC22A1, CENPBD1P, GPC4, BIRC2, H2AZ1, CSTF1, XPR1, CD3E, GTPBP2, PCDHA12, EPN1, BAG3, PML, OTC, KLK4, NIP7, SLC35D1, SLC1A2, CTBP1, ABCC6,
GSTM5, ATP6V1H, RXRA, CSDE1, MBD6, FXN, C2CD2, WDFY2, PRKCD, NPEPL1, ZFYVE16, GOSR2, KRT83, DOK1, CINP, SMS, ALDH2, SFXN5, BRD3, MED22, UBE2L6, SQSTM1, SART3, BCAP31, DOCK9,
DYNC1H1, KCNA3, EIF4EBP2, UBAP2, ITM2B, TNFRSF4, AAK1, NCKAP1, GSTA3, PAFAH1B1, CPSF7, SOX13, MED12, CCN1, GTF2H1, SOD2, ITPKB, TSLIG2, COMTD1, MRPS25, PLK3, RPL5, SNX9, LIAS, PRKACB,
EIF4B, LTA4H, UBXN8, CYB5B, REX1BD, ILF3, H2AX, HAS1, YJU2, SLC48A1, PRDX1, SLC25A11, UBE2L3, TBCE, TEX261, TIMP3, CAMLG, SOX4, MAP3K3, SMAD6, SFXN1, STK40, RHOG, LMOD2, DOK2,
UGT2B28, ARHGEF5, DDHD2, NUDT9, TPD52L1, PARD6G, CIAO1, EPN2, MAS1, SCPEP1, LONP2, GCNA, CLIP1, SF3B3, CRYBG1, PPIL2, F2, REXO1, BMPR1A, RNPEP, CP, RERE, S100A5, TAPBP, RFLNB,
TRIAP1, MYLK, ARL10, MXD4, SLC25A36, AZGP1, COMMD9, AKT2, MRPL27, PEPD, REEP6, CDADC1, UBE2R2, OGA, FBXW5, PAK1IP1, KDELR1, ASAP1, PRMT2IP, BAZ2A, GFER, FMC1, CRAMP1, NXF1, CHRNB1,
CHMP4B, DTX1, GNL1, COL5A2, CDC25C, KLF5, PGRMC1, DPP8, MAPT, ANGPTL2, INPP5A, RNF123, RBMS2, TMEM185A, PTP4A1, C3, RPS28, CDO1, BAAT, PCDHA13, NUDT19, STX12, RRM2B, TMEM141, HLA-A,
GLP2R, HSD3B7, FHIT, TYK2, LPGAT1, FERMT3, ZMYND11, SELENOK, SPOUT1, TOR2A, MRAS, POLG, GCLC, PKLR, GALK2, NOP53, MRPL17, TNFRSF9, TOP1, EPC1, SF3A1, AURKAIP1, SPG21, MAFG, RBFOX2,
MOB1A, PSME2, CMTM8, SAAL1, ABCB7, NPPC, PPP6R3, RPS17, ATXN2, PIM3, TRAFD1, ZNF385A, SEMA7A, MOCOS, CREG1, CTSC, TRAPPC10, IRF7, PGM1, TGS1, SSPOP, ALK, ADIPOR2, SPPL3, CACNA1B,
GPI, JMJD8, ARHGEF7, NABP1, FKBP7, FOSL1, TAF1A, RASAL1, PTCRA, UROS, DECR1, CALB2, RNF11, GJA4, AMY2A, AQR, NDFIP1, AASS, SLC22A13, ZFP36L2, FLCN, SLC50A1, MAFK, RPS6KA1, SLC39A1,
CLN8, NUMA1, COX4I1, MMUT, ORMDL1, HSPB8, LEPROT, STRBP, UBA7, PRPF39, CNOT4, PYCR3, BIRC3, GRSF1, RPGR, MAN1B1, CLCN7, KIF3C, IRGM, SMARCAD1, CD59, MVP, DDX19B, SYT6, SPEF1
